# miRNA Biogenesis

Organism: Homo sapiens
Source: miEAA, miRPathDB WikiPathways mature

microRNAs (7):
- hsa-miR-216a-5p
- hsa-miR-4660
- hsa-miR-31-3p
- hsa-miR-497-5p
- hsa-miR-5047
- hsa-miR-1184
- hsa-miR-19a-3p
